mitochondrial respiratory chain complex assembly
Xenopus tropicalis, Gene Ontology annotations

The aggregation, arrangement and bonding together of a set of components to form a mitochondrial respiratory chain complex or between respiratory chain complexes to form high-order structures.

Identifier: GO:0033108
Parent terms: is a protein-containing complex assembly; part of mitochondrion organization
Child terms with annotated genes: mitochondrial respiratory chain complex I assembly (17); mitochondrial proton-transporting ATP synthase complex assembly (2); mitochondrial respiratory chain complex IV assembly (12); mitochondrial respiratory chain complex III assembly (8); mitochondrial respiratory chain complex II assembly (4); mitochondrial respirasome assembly (6)
Aspect: biological process
Evidence codes: IBA biological aspect of ancestor; IEA electronic annotation; ISS sequence or structural similarity

Genes annotated directly (2):
- chchd4 (coiled-coil-helix-coiled-coil-helix domain containing 4): acts upstream of or within, ISS; IEA
- chchd7 (coiled-coil-helix-coiled-coil-helix domain containing 7): involved in, IBA

Further genes annotated to more specific terms (48):
cox16, ndufaf6, coa5, nubpl, higd1c, higd1b, ttc19, lyrm2, ecsit, higd1a, sdhaf1, cox19, bcs1l, uqcc1, ndufaf1, coa1, cox18, cox17, uqcc6, atpaf1, uqcc3, atpaf2, uqcc2, rab5if, ndufaf2,
ndufaf3, sdhaf3, cox7a2l, uqcc4, sco1, ndufs4, coa3, ndufaf4, sdhaf2, sdhaf4, foxred1, ndufs8, pet100, surf1, timmdc1, higd2a, tmem126a, ndufaf7, smim20, lyrm7, ndufaf5, cox20, ndufs7
